mRNA pseudouridine synthesis
Aspergillus nidulans FGSC A4, Gene Ontology annotations

The intramolecular conversion of uridine to pseudouridine in an mRNA molecule.

Identifier: GO:1990481
Synonyms: mRNA pseudouridylation
Parent terms: is a pseudouridine synthesis; is a mRNA modification
Aspect: biological process
Evidence codes: IBA biological aspect of ancestor; IEA electronic annotation

Genes annotated directly (5):
- ANIA_03170 (pseudouridine synthase DEG1): involved in, IBA
- ANIA_06165 (pseudouridine synthase PUS2): involved in, IBA; IEA
- cbf5 (pseudouridine synthase swoC): involved in, IBA
- ANIA_00984 (pseudouridine synthase PUS7): involved in, IEA
- ANIA_00072 (pseudouridine synthase PUS4): involved in, IBA
